ZNF672 (Homo sapiens): relations recorded in curated interaction databases

ZNF672 interacts with KRTAP10-6 (IntAct/BioGRID) [PMID 32296183]; KRTAP2-3 (BioGRID) [PMID 32296183]; KRTAP2-4 (IntAct/BioGRID) [PMID 32296183]; LIN28A (BioGRID) [PMID 33961781]; MOV10 (BioGRID) [PMID 22658674]; NBPF19 (BioGRID) [PMID 32296183]; NOTCH2 (BioGRID) [PMID 33961781]; NOTCH2NLA (BioGRID) [PMID 32296183]; NOTCH2NLC (IntAct) [PMID 32296183]; REPIN1 (IntAct/BioGRID) [PMID 28514442, 33961781]; UBE2O (BioGRID) [PMID 34921745].